Organism: Homo sapiens
Source: DSigDB
Evidence: PubChem bioassay activity

Targets (2):
- GEM (GTP binding protein overexpressed in skeletal muscle)
- GFER (growth factor, augmenter of liver regeneration)

Compound: lfm-a13
